Wnt signaling pathway Homo sapiens P00057
Homo sapiens, Enrichr library Panther 2016

Set type: genes taking part in a curated pathway
Resource: http://www.pantherdb.org/pathway/

Genes (278):
PCDHB14 CDHR1 CREBBP ADSS1 PRKCZ PRKCI FZD8 MYH3 GNA11 MYH8 CDH3 WNT9A SMARCAL1 WNT10A MYH1 SMARCC1 FZD7 WNT4 GNG10 PCDHGA5 DVL2 SIAH1 LRP6 FZD5 DCHS1
HDAC2 ACTG2 SMARCC2 SMARCE1 CDH1 MYH4 NKD2 HLTF EN1 GNB1 PCDHGB2 SMAD4 PCDHGA3 CDH2 CDH16 WNT5A CDH10 LRP5 HDAC1 SMAD5 PPP2R5A MMP7 GNB2 TLE2 FZD1
PCDHB16 CTNNA2 WNT7B FZD4 PCDH15 SMARCB1 BTRC ARRB2 PCDHGA11 GNAQ GNA15 WNT11 WNT6 PCDHB8 PCDHB10 FZD2 CDH15 WNT2 HDAC8 PPP2CB SMARCD3 CSNK2A3 WNT8A PCDH18 SFRP5
PCDHB3 CDH12 TCF7L2 NLK CELSR3 PCDH7 GNG4 PCDHAC2 CDH24 CSNK1D CDH8 PPP2R5E GNB3 GNG12 HDAC3 PPP2R5D DACT1 PRKCB CTBP1 MYH7B GNA14 FAT1 KREMEN2 PCDHA8 PCDHGB4
PCDHB5 CTBP2 CSNK1G3 CTNNAL1 WNT2B CDH17 ADSS2 GNG13 MYH7 EDN1 PCDHGB1 CDH13 PCDHGA10 MYC GNG5 AXIN1 GSK3B PCDH8 MYH13 EN2 SMARCA4 CDH4 PRKCD SMARCD2 CSNK2A2
SMARCA2 FZD10 GNG2 PRKCG APC WNT9B TLE4 DVL3 CDH7 LEF1 PCDHB12 PCDHA1 TBL1X MYCN PCDH11Y PPP3R2 ARR3 TNF PCDHA13 SFRP1 WNT10B PCDHGA1 PCDHB4 PCDHGA8 FAT2
MYH2 FZD9 ITPR1 CDH9 CSNK1A1 KREMEN1 PCDHB1 CDH11 PCDHA3 BCL9 SAG PPP3CA INO80 ACTC1 PCDHGB6 PCDHA4 PCDHAC1 PLCB3 CCND1 ARID1A SRCAP PPP3CC PCDHA11 CSNK1G2 WNT1
WNT5B MYCL ITPR2 FZD3 WNT16 PCDHGA7 WNT3A NKD1 TBL1XR1 GNG3 PCDH11X SMARCD1 CTNNA1 GNG7 TBXT PCDHB7 TP53 TLE3 PCDHGA6 PPP3R1 CDH6 EP300 CTNNB1 CDH20 PLCB1
MAP3K7 PCDHA10 CDH23 CDHR2 PCDH20 CTNNA3 WNT8B PCDH9 PCDHA12 PCDHA7 CER1 EP400 PCDH12 PCDHA9 TBL1Y PCDHGA12 PCDHB11 PRKCA PRKCE TLE1 TCF7L1 PCDHB13 PCDH19 PCDH1 PYGO2
FBXW11 ANKRD6 PCDHB2 FAT3 PYGO1 CDH5 CDH18 PPP2R5C SFRP4 PCDHGB7 PCDHGA2 APC2 CELSR2 NFATC1 PLCB2 SMAD1 NFATC4 PPP2CA CSNK2B PCDHGC3 ACTA1 PCDHA2 FZD6 NFATC2 PCDHA5
CELSR1 CDH19 NFATC3 FRZB SFRP2 PPP3CB CSNK1A1L MYH6 WNT3 PCDHB15 PRKCQ PRKCH CDH22 PLCB4 WNT7A PPP2R5B GNG8 PCDH10 ITPR3 GNB4 PPARD PCDHB6 PCDHGC4 PCDHGC5 ACTA2
ARRB1 DVL1 PCDHA6
